Organism: Caenorhabditis elegans
Source: WormEnrichr library Coexpression Predicted GO Biological Process 2018
Set type: genes predicted for the term from their co-expression with genes already linked to it

Genes (200):
acy-1, aex-3, afd-1, ajm-1, alg-1, apa-2, apb-1, apl-1, aptf-1, arl-3, asd-2, ast-1, atf-2, atgp-1, B0198.3, bbs-8, bug-1, C17H11.6, C56G2.4, cam-1, cbp-1, ccb-1, ccep-290, cdh-3, cdka-1,
ceh-20, ceh-31, ceh-34, ceh-48, ceh-6, cfi-1, che-11, che-12, che-2, che-3, cka-2, ckk-1, clip-1, col-121, col-76, cpna-5, crb-1, cwn-2, daf-10, daf-19, daf-3, ddr-1, dep-1, dgk-1, dlg-1,
dma-1, dsh-1, dyf-1, dyf-19, dyf-2, dyn-1, dys-1, ebax-1, efn-2, egl-19, egl-2, egl-30, egl-46, elt-6, exc-5, exc-7, F10E7.9, F14B4.1, F26E4.3, F43B10.1, F47G4.4, fmi-1, frm-2, frm-3, ftt-2,
gar-3, gid-2, glc-3, glr-1, gpa-7, gpb-1, grdn-1, hbl-1, hif-1, hlb-1, hlh-30, hmr-1, hst-3.2, ift-139, ikb-1, inpp-1, jac-1, jkk-1, jmjd-3.1, jnk-1, jph-1, kal-1, kin-29, klc-2, lad-2,
ldb-1, let-526, lgc-39, lgl-1, lim-4, lim-7, lin-11, lin-17, lin-59, lit-1, lrch-1, mab-20, mab-9, madd-2, madd-4, magi-1, mapk-15, marc-4, marc-5, mig-10, mks-3, mps-2, nab-1, nsy-4, osm-12,
osm-5, pac-1, pag-3, pha-4, plx-2, pmk-3, pros-1, ptp-3, qui-1, rab-28, rbf-1, rgs-1, rhgf-2, rpm-1, rrc-1, sad-1, sax-3, sdn-1, sdpn-1, shn-1, slo-1, sma-9, smp-1, snf-1, sol-1,
spc-1, stn-1, sup-12, sup-37, syd-1, syd-2, syg-1, syg-2, sym-2, tag-180, tbx-2, ten-1, toca-1, tol-1, ttx-1, twf-2, ubc-17, uig-1, unc-10, unc-103, unc-104, unc-115, unc-129, unc-13, unc-14,
unc-16, unc-18, unc-2, unc-3, unc-30, unc-33, unc-36, unc-41, unc-43, unc-44, unc-5, unc-53, unc-6, unc-70, unc-73, unc-79, unc-80, unc-83, unc-86, vab-3, Y67D8C.9, zag-1, zfh-2, zfp-1, zoo-1

Gene set: neuron projection morphogenesis (GO:0048812)
